Organism: Homo sapiens
Source: TransmiR v3, literature

Regulated microRNAs, direction not stated (1):
- hsa-mir-21: PMID 20130193

Transcription factor: BMPR1B (bone morphogenetic protein receptor type 1B)
